Organism: Homo sapiens
Source: Enrichr library Rummagene signatures
Set type: gene sets mined from supplementary tables of open-access papers
Resource: https://rummagene.com/

Labelled up (38):
ACTN2 C1QTNF1 CMPK2 CPED1 CXCL9 EPGN EREG FGF13 FGF2 FMC1 FMC1-LUC7L2 GJB2 MARCKS MAS1 MB21D2 MID1 MX1 MX2 NCOA7 OGFRL1 PPP1R16B RAVER2 RSAD2 RTP4 SHISA3
SLC16A10 SLC7A2 SNN SOCS3 ST18 TOGARAM2 TTYH2 ZBTB10 ZNF486 ZNF506 ZNF679 ZNF722 ZNF735

Gene set: PMC10042141-Table 5.XLSX-lncRNA-miRNA-mRNA-mRNA-up
Study: PMC10042141
